GO0051403 stress activated mapk cascade
Rattus norvegicus, miEAA, miRWalk GO mature

microRNAs (1):
rno-miR-24-3p
